osteogenesis imperfecta type 20
Xenopus tropicalis, Alliance of Genome Resources disease annotations

An osteogenesis imperfecta characterized by osteopenia, skeletal deformity, and both healed and new fractures on radiography that has material basis in homozygous or compound heterozygous mutation in MESD on chromosome 15q25.1.

Identifier: DOID:0111849
Synonyms: MESD-RELATED CONDITION; OI20; osteogenesis imperfecta type XX
Parent terms: is a autosomal recessive disease; is a osteogenesis imperfecta
Evidence codes: IEA electronic annotation

Associated genes (1):
- mesd (mesoderm development LRP chaperone): implicated via orthology, IEA based on MESD (Hsa)
